Relations of Homo sapiens MOGS in MSigDB transcription factor motif sets, through Pathway Commons

MOGS has its expression controlled by SP1; XBP1.